Organism: Mus musculus
Source: miEAA, GO Annotations indirect mature

microRNAs (144):
mmu-let-7a-5p, mmu-let-7b-5p, mmu-let-7e-5p, mmu-miR-101a-3p, mmu-miR-101b-3p, mmu-miR-106a-5p, mmu-miR-106b-5p, mmu-miR-107-3p, mmu-miR-1187, mmu-miR-1192, mmu-miR-122-5p, mmu-miR-124-3p, mmu-miR-124-5p, mmu-miR-1264-3p, mmu-miR-129-5p, mmu-miR-130b-3p, mmu-miR-133a-3p, mmu-miR-136-5p, mmu-miR-141-3p, mmu-miR-142a-5p, mmu-miR-144-3p, mmu-miR-145a-5p, mmu-miR-149-5p, mmu-miR-155-5p, mmu-miR-15a-5p,
mmu-miR-17-3p, mmu-miR-17-5p, mmu-miR-181a-5p, mmu-miR-181b-5p, mmu-miR-185-5p, mmu-miR-1897-5p, mmu-miR-1943-5p, mmu-miR-1948-3p, mmu-miR-196a-5p, mmu-miR-199a-5p, mmu-miR-200a-3p, mmu-miR-200b-3p, mmu-miR-200c-3p, mmu-miR-202-3p, mmu-miR-202-5p, mmu-miR-203-5p, mmu-miR-204-5p, mmu-miR-205-5p, mmu-miR-208a-3p, mmu-miR-20a-5p, mmu-miR-20b-5p, mmu-miR-210-3p, mmu-miR-211-5p, mmu-miR-214-3p, mmu-miR-219a-5p,
mmu-miR-21a-5p, mmu-miR-223-3p, mmu-miR-23a-3p, mmu-miR-24-3p, mmu-miR-26a-1-3p, mmu-miR-26a-5p, mmu-miR-27a-3p, mmu-miR-27b-3p, mmu-miR-2861, mmu-miR-297a-5p, mmu-miR-297b-3p, mmu-miR-29a-3p, mmu-miR-29b-2-5p, mmu-miR-29b-3p, mmu-miR-301b-3p, mmu-miR-3062-5p, mmu-miR-3065-5p, mmu-miR-3071-5p, mmu-miR-3082-3p, mmu-miR-3086-3p, mmu-miR-3087-3p, mmu-miR-30e-5p, mmu-miR-31-5p, mmu-miR-324-3p, mmu-miR-327,
mmu-miR-33-5p, mmu-miR-335-5p, mmu-miR-338-3p, mmu-miR-340-5p, mmu-miR-343, mmu-miR-344d-3p, mmu-miR-344e-3p, mmu-miR-3473a, mmu-miR-3473c, mmu-miR-34c-5p, mmu-miR-362-5p, mmu-miR-369-3p, mmu-miR-374b-5p, mmu-miR-378b, mmu-miR-3963, mmu-miR-410-3p, mmu-miR-421-3p, mmu-miR-425-5p, mmu-miR-434-3p, mmu-miR-448-3p, mmu-miR-452-3p, mmu-miR-455-3p, mmu-miR-466a-3p, mmu-miR-466a-5p, mmu-miR-466d-3p,
mmu-miR-466d-5p, mmu-miR-466e-3p, mmu-miR-466e-5p, mmu-miR-466i-5p, mmu-miR-466k, mmu-miR-466l-5p, mmu-miR-466m-3p, mmu-miR-466n-3p, mmu-miR-466o-3p, mmu-miR-466p-5p, mmu-miR-466q, mmu-miR-467g, mmu-miR-495-3p, mmu-miR-499-5p, mmu-miR-500-3p, mmu-miR-501-3p, mmu-miR-501-5p, mmu-miR-503-5p, mmu-miR-5101, mmu-miR-511-3p, mmu-miR-511-5p, mmu-miR-5112, mmu-miR-532-5p, mmu-miR-539-5p, mmu-miR-541-5p,
mmu-miR-590-3p, mmu-miR-669f-3p, mmu-miR-669h-3p, mmu-miR-669i, mmu-miR-669j, mmu-miR-669k-3p, mmu-miR-669m-3p, mmu-miR-675-3p, mmu-miR-680, mmu-miR-687, mmu-miR-690, mmu-miR-712-5p, mmu-miR-741-3p, mmu-miR-758-3p, mmu-miR-7b-5p, mmu-miR-882, mmu-miR-9-5p, mmu-miR-92a-3p, mmu-miR-93-5p

microRNA set: chondrocyte differentiation (GO:0002062)
